Organism: Homo sapiens
Source: DisGeNET, all sources
Class: Neoplastic Process

Score below 0.1, mostly text-mined (7):
- ERG (ETS transcription factor ERG)
- EZH2 (enhancer of zeste 2 polycomb repressive complex 2 subunit)
- MRC1 (mannose receptor C-type 1)
- PSAP (prosaposin)
- SPINK1 (serine peptidase inhibitor Kazal type 1)
- DYNLL1 (dynein light chain LC8-type 1)
- CD274 (CD274 molecule)

Disease: Endometrioid carcinoma of prostate
UMLS: C0349672
